Organism: Homo sapiens
Source: Enrichr library Rummagene kinases
Set type: gene sets mined from supplementary tables of open-access papers
Resource: https://rummagene.com/

Genes (160):
ATP2C2, HPX, AQP3, CYB561, UGT2B28, PAPSS2, CLCA2, TSPAN8, EFNA3, FAIM2, MMP15, PSG6, MAB21L4, ASPH, UGT2B11, CD24, SRPK3, LBP, GGT1, SCGB2A1, LPCAT3, KIAA0319L, CEACAM1, ABCC2, CDK10,
SUPT6H, TMC5, MPHOSPH6, CEACAM5, HMGCS2, UGT2B4, SLPI, PSG3, EIF5A, PPP1R10, NUDT4, TRPM4, LRRC31, S100A7A, ANP32A, FGB, BRINP3, SLC37A1, SNPH, STARD3, UGT2B7, TSPAN1, TRAF4, GSE1, ACSL1,
MED24, WWC2, ALDH3B2, CD164, DUSP6, CEACAM7, S100A9, EPYC, ABCC3, PADI3, TMED2, GGT3P, QPRT, ACE2, BIK, UCP2, UBE2M, S100A7, CDK12, AR, GOT1, SRSF6, TFAP2B, AKR1B15, ALDH4A1,
ABCC6, AKR1B10, DDC, GGTLC3, SCD, NOL3, PSMD3, PRMT7, GCAT, UGT2B15, ERBB2, TRPV6, PIP, MED1, PEX11A, IGF2R, TRIM3, UGT2B17, CPD, CD46, SEC24D, LDLR, PSG1, FGG, NVL,
GRB7, ASS1, KRT24, SCNN1A, PNMT, TM7SF2, P4HB, TSKU, PLEKHA6, G6PD, ANP32CP, PSG8, PLPBP, MUC1, APOD, PSG7, KYNU, NQO1, CRISP2, CRISP3, WIPF2, SLC2A10, IL13RA1, GGTLC1, FFAR2,
ELL2, FASN, CLIC3, SERHL, BLTP2, PSG9, LAMA4, CAMP, PGAP3, S100A7P3, CORO1B, FA2H, SLC44A4, S100A8, ALCAM, KMO, EIF5AL1, SERHL2, PSG4, SPTLC2, UGT2B10, NCOA3, GGTLC2, SQSTM1, GALNT6,
GGT2P, SLC12A1, TMPRSS2, PRODH, CATSPERB, CEACAM6, ABCA12, ITGB6, LRP1, SCGB2A2

Gene set: PMC6145927-41467 2018 5729 MOESM6 ESM.xlsx-Breast Phenotype Genesets-SMID BREAST CANCER ERBB2 UP ERBB2
Study: PMC6145927
